# Bone Mineral Density Test

Organism: Homo sapiens
Source: DisGeNET, all sources
Class: Diagnostic Procedure

Score 0.1 to 0.3 (54):
- JAG1 (jagged canonical Notch ligand 1)
- CPN1 (carboxypeptidase N subunit 1)
- ESR1 (estrogen receptor 1)
- HOXC4 (homeobox C4)
- HOXC6 (homeobox C6)
- IBSP (integrin binding sialoprotein)
- IDUA (alpha-L-iduronidase)
- LRP5 (LDL receptor related protein 5)
- MAPT (microtubule associated protein tau)
- MARK3 (microtubule affinity regulating kinase 3)
- MEF2C (myocyte enhancer factor 2C)
- TGFBR3 (transforming growth factor beta receptor 3)
- SEM1 (SEM1 26S proteasome subunit)
- AXIN1 (axin 1)
- STK24 (serine/threonine kinase 24)
- TNFRSF11A (TNF receptor superfamily member 11a)
- FUBP3 (far upstream element binding protein 3)
- RPS6KA5 (ribosomal protein S6 kinase A5)
- ABCF2 (ATP binding cassette subfamily F member 2)
- FARP1 (FERM, ARH/RhoGEF and pleckstrin domain protein 1)
- FAM3C (FAM3 metabolism regulating signaling molecule C)
- COLEC10 (collectin subfamily member 10)
- PDXDC1 (pyridoxal dependent decarboxylase domain containing 1)
- SMG6 (SMG6 nonsense mediated mRNA decay factor)
- CLDN14 (claudin 14)
- DNM3 (dynamin 3)
- RSPH14 (radial spoke head 14 homolog)
- NME8 (NME/NM23 family member 8)
- WNT16 (Wnt family member 16)
- EPDR1 (ependymin related 1)
- GPATCH1 (G-patch domain containing 1)
- CTNNBL1 (catenin beta like 1)
- FMN2 (formin 2)
- SMOC1 (SPARC related modular calcium binding 1)
- ANAPC1 (anaphase promoting complex subunit 1)
- HROB (homologous recombination factor with OB-fold)
- WLS (Wnt ligand secretion mediator)
- CPED1 (cadherin like and PC-esterase domain containing 1)
- CCDC170 (coiled-coil domain containing 170)
- TMEM263 (transmembrane protein 263)
- SP7 (Sp7 transcription factor)
- MIMS1 (mitochondrial inner membrane structural 1)
- MPP7 (MAGUK p55 scaffold protein 7)
- ADAMTS18 (ADAM metallopeptidase with thrombospondin type 1 motif 18)
- USF3 (upstream transcription factor family member 3)
- LINC00326 (long independently transcribed non-coding RNA 326)
- DCDC1 (doublecortin domain containing 1)
- LEKR1 (leucine, glutamate and lysine rich 1)
- XKR9 (XK related 9)
- GNG12-AS1 (GNG12, DIRAS3 and WLS antisense RNA 1)
- LINC02669 (long independently transcribed non-coding RNA 2669)
- LNCAROD (lncRNA activating regulator of DKK1)
- MEF2C-AS1 (MEF2C antisense RNA 1)
- LINC02341 (long independently transcribed non-coding RNA 2341)

UMLS: C0177804
